Organism: Danio rerio
Source: FishEnrichr library GO Biological Process GeneRIF Predicted zscore
Set type: genes predicted for the term from their co-expression with genes already linked to it

Genes (116):
- ajuba (ajuba LIM protein)
- anln (anillin, actin binding protein)
- arf1 (ARF GTPase 1)
- aspm (assembly factor for spindle microtubules)
- asz1 (ankyrin repeat, SAM and basic leucine zipper domain containing 1)
- aurka (aurora kinase A)
- aurkb (aurora kinase B)
- avd (avidin)
- axin1 (axin 1)
- bmb (brambleberry)
- bmp15 (bone morphogenetic protein 15)
- brca2 (BRCA2 DNA repair associated)
- buc (bucky ball)
- ca15b (carbonic anhydrase 15b)
- cad (carbamoyl-phosphate synthetase 2, aspartate transcarbamylase, and dihydroorotase)
- caprin2 (caprin family member 2)
- ccnb1 (cyclin B1)
- ccnd1 (cyclin D1)
- ccne1 (cyclin E1)
- cdc25b (cell division cycle 25B)
- cdh1 (cadherin 1, type 1, E-cadherin (epithelial))
- cdk2 (cyclin dependent kinase 2)
- cdt1 (chromatin licensing and DNA replication factor 1)
- chd7 (chromodomain helicase DNA binding protein 7)
- chd8 (chromodomain helicase DNA binding protein 8)
- cnot8 (CCR4-NOT transcription complex, subunit 8)
- cnp (2',3'-cyclic nucleotide 3' phosphodiesterase)
- ctcf (CCCTC-binding factor (zinc finger protein))
- ctnna1 (catenin alpha 1)
- ctsba (cathepsin Ba)
- cyp11a1.1 (cytochrome P450 family 11 subfamily A member 1, tandem duplicate 1)
- ddx27 (DEAD-box helicase 27)
- ddx39ab (DExD-box helicase 39Ab)
- dkc1 (dyskerin pseudouridine synthase 1)
- dnmt1 (DNA methyltransferase 1)
- dtl (denticleless E3 ubiquitin protein ligase adapter)
- dvl2 (dishevelled segment polarity protein 2)
- elavl1a (ELAV like RNA binding protein 1a)
- epcam (epithelial cell adhesion molecule)
- esco2 (establishment of sister chromatid cohesion N-acetyltransferase 2)
- ezh2 (enhancer of zeste 2 polycomb repressive complex 2 subunit)
- fbl (fibrillarin rRNA 2'-O-methyltransferase)
- fgfr1a (fibroblast growth factor receptor 1a)
- foxh1 (forkhead box H1)
- foxi1 (forkhead box i1)
- gdf3 (growth differentiation factor 3)
- gspt1l (G1 to S phase transition 1, like)
- hcfc1a (host cell factor C1a)
- hdac1 (histone deacetylase 1)
- heatr1 (HEAT repeat containing 1)
- hells (helicase, lymphoid specific)
- hmmr (hyaluronan mediated motility receptor)
- ippk (inositol-pentakisphosphate 2-kinase)
- irag2 (inositol 1,4,5-triphosphate receptor associated 2)
- itpr3 (inositol 1,4,5-trisphosphate receptor, type 3)
- jmjd6 (jumonji domain containing 6, arginine demethylase and lysine hydroxylase)
- kif11 (kinesin family member 11)
- kri1 (KRI1 homolog)
- llgl1 (LLGL scribble cell polarity complex component 1)
- lmo7b (LIM domain 7b)
- lnx2b (ligand of numb-protein X 2b)
- metap2b (methionyl aminopeptidase 2b)
- micall2a (mical-like 2a)
- micall2b (mical-like 2b)
- mid1ip1l (MID1 interacting protein 1, like)
- myh9a (myosin, heavy chain 9a, non-muscle)
- mylipa (myosin regulatory light chain interacting protein a)
- ncapd2 (non-SMC condensin I complex, subunit D2)
- ncaph (non-SMC condensin I complex, subunit H)
- ninl (ninein-like)
- nipblb (NIPBL cohesin loading factor b)
- nucleolin (nucleolin multifunctional protein)
- nusap1 (nucleolar and spindle associated protein 1)
- pak4 (p21 protein (Cdc42/Rac)-activated kinase 4)
- pard6gb (par-6 family cell polarity regulator gamma b)
- pcna (proliferating cell nuclear antigen)
- pip5k1aa (phosphatidylinositol-4-phosphate 5-kinase, type I, alpha, a)
- plk1 (polo-like kinase 1 (Drosophila))
- plrg1 (pleiotropic regulator 1)
- pou5f3 (POU domain, class 5, transcription factor 3)
- prmt6 (protein arginine methyltransferase 6)
- prpf8 (pre-mRNA processing factor 8)
- rab8a (RAB8A, member RAS oncogene family)
- rac1a (Rac family small GTPase 1a)
- racgap1 (Rac GTPase activating protein 1)
- rarab (retinoic acid receptor, alpha b)
- rbpja (recombination signal binding protein for immunoglobulin kappa J region a)
- ror2 (receptor tyrosine kinase-like orphan receptor 2)
- ruvbl2 (RuvB-like AAA ATPase 2)
- sae1 (SUMO1 activating enzyme subunit 1)
- sall4 (spalt-like transcription factor 4)
- sass6 (SAS-6 centriolar assembly protein)
- selenoh (selenoprotein H)
- slc16a3b (solute carrier family 16 member 3b)
- slc25a25a (solute carrier family 25 member 25a)
- slc43a1a (solute carrier family 43 member 1a)
- smarca4a (SWI/SNF related BAF chromatin remodeling complex subunit ATPase 4a)
- smyd5 (SMYD family member 5)
- snai1a (snail family zinc finger 1a)
- snu13b (SNU13 homolog, small nuclear ribonucleoprotein b (U4/U6.U5))
- sox11b (SRY-box transcription factor 11b)
- sox19a (SRY-box transcription factor 19a)
- sox19b (SRY-box transcription factor 19b)
- ssrp1a (structure specific recognition protein 1a)
- tmprss4a (transmembrane serine protease 4a)
- tnpo2a (transportin 2a)
- top2a (DNA topoisomerase II alpha)
- tor1 (torsin family 1)
- ttk (ttk protein kinase)
- uhrf1 (ubiquitin-like with PHD and ring finger domains 1)
- unga (uracil DNA glycosylase a)
- utp25 (UTP25 small subunit processor component)
- vangl2 (VANGL planar cell polarity protein 2)
- wee1 (WEE1 G2 checkpoint kinase)
- wnt8a (wingless-type MMTV integration site family, member 8a)
- znf574 (zinc finger protein 574)

Gene list: DNA damage checkpoint (GO:0000077)
